regulation of dopamine receptor signaling pathway
Danio rerio, ZFIN single-gene phenotypes, by affected structure or process

Any process that modulates the frequency, rate or extent of a dopamine receptor signaling pathway activity. A dopamine receptor signaling pathway is the series of molecular signals generated as a consequence of a dopamine receptor binding to one of its physiological ligands.

Identifier: GO:0060159
Synonyms: regulation of dopamine receptor signalling pathway
Parent terms: is a regulation of G protein-coupled receptor signaling pathway
Regulates: regulates G protein-coupled dopamine receptor signaling pathway
Aspect: biological process

Genes whose perturbation gives this phenotype (1):
- nr3c1 (nuclear receptor subfamily 3, group C, member 1 (glucocorticoid receptor)): (decreased process quality) nr3c1<s357/s357> ZDB-PUB-131024-24
